Gene set: leading strand elongation (GO:0006272)
Species: Saccharomyces cerevisiae
Database: YeastEnrichr library GO Biological Process 2018
Set type: genes annotated to a Gene Ontology biological process

Genes (12):
RFC4, POL31, POL1, RFC5, DPB4, RFC2, RFC3, RFC1, POL30, POL32, POL2, DPB3
